# PMC7299312-pgen.1008601.s017.xlsx-Endo I DM DE association-Unnamed 1 DMPK

Organism: Homo sapiens
Source: Enrichr library Rummagene kinases
Set type: gene sets mined from supplementary tables of open-access papers
Resource: https://rummagene.com/

Genes (63):
- PTPRD (protein tyrosine phosphatase receptor type D)
- PPP3CA (protein phosphatase 3 catalytic subunit alpha)
- MYPN (myopalladin)
- IGF2 (insulin like growth factor 2)
- DOCK3 (dedicator of cytokinesis 3)
- CARF (calcium responsive transcription factor)
- SLC17A3 (solute carrier family 17 member 3)
- CLEC9A (C-type lectin domain containing 9A)
- CEP290 (centrosomal protein 290)
- MPP7 (MAGUK p55 scaffold protein 7)
- HNRNPH3 (heterogeneous nuclear ribonucleoprotein H3)
- COL11A1 (collagen type XI alpha 1 chain)
- COL4A1 (collagen type IV alpha 1 chain)
- CHN1 (chimerin 1)
- ARMC3 (armadillo repeat containing 3)
- PPP1R12A (protein phosphatase 1 regulatory subunit 12A)
- BBX (BBX high mobility group box domain containing)
- ANGPT1 (angiopoietin 1)
- HOXA5 (homeobox A5)
- LIFR (LIF receptor subunit alpha)
- WDFY3 (WD repeat and FYVE domain containing 3)
- TMEM132D (transmembrane protein 132D)
- NBEA (neurobeachin)
- VMP1 (vacuole membrane protein 1)
- RIMS1 (regulating synaptic membrane exocytosis 1)
- DNAI7 (dynein axonemal intermediate chain 7)
- NEO1 (neogenin 1)
- CSMD1 (CUB and Sushi multiple domains 1)
- POGZ (pogo transposable element derived with ZNF domain)
- SLC4A4 (solute carrier family 4 member 4)
- ADGRV1 (adhesion G protein-coupled receptor V1)
- WDR76 (WD repeat domain 76)
- ZFPM2 (zinc finger protein, FOG family member 2)
- QTMAN (queuosine-tRNA mannosyltransferase)
- VPS54 (VPS54 subunit of GARP complex)
- SYNE1 (spectrin repeat containing nuclear envelope protein 1)
- ASAP1 (ArfGAP with SH3 domain, ankyrin repeat and PH domain 1)
- ORC2 (origin recognition complex subunit 2)
- IGSF11 (immunoglobulin superfamily member 11)
- CAB39L (calcium binding protein 39 like)
- SUZ12 (SUZ12 polycomb repressive complex 2 subunit)
- FER (FER tyrosine kinase)
- CNPY1 (canopy FGF signaling regulator 1)
- CYLD (CYLD lysine 63 deubiquitinase)
- AEBP2 (AE binding protein 2)
- NUMB (NUMB endocytic adaptor protein)
- NRXN1 (neurexin 1)
- KLHL35 (kelch like family member 35)
- DOCK4 (dedicator of cytokinesis 4)
- DDX4 (DEAD-box helicase 4)
- CEP135 (centrosomal protein 135)
- UBE3C (ubiquitin protein ligase E3C)
- ADAMTS12 (ADAM metallopeptidase with thrombospondin type 1 motif 12)
- TAP2 (transporter 2, ATP binding cassette subfamily B member)
- KLF5 (KLF transcription factor 5)
- NEK10 (NIMA related kinase 10)
- SLC38A9 (solute carrier family 38 member 9)
- CFAP74 (cilia and flagella associated protein 74)
- DPYD (dihydropyrimidine dehydrogenase)
- GALNT17 (polypeptide N-acetylgalactosaminyltransferase 17)
- NFIC (nuclear factor I C)
- RERE (arginine-glutamic acid dipeptide repeats)
- PPM1A (protein phosphatase, Mg2+/Mn2+ dependent 1A)

Study: PMC7299312
